presumptive brain
Danio rerio, FishEnrichr library Anatomy GeneRIF Predicted zscore

Set type: genes predicted for the term from their co-expression with genes already linked to it

Genes (49):
- alcamb (activated leukocyte cell adhesion molecule b)
- ascl1a (achaete-scute family bHLH transcription factor 1a)
- ascl1b (achaete-scute family bHLH transcription factor 1b)
- boc (BOC cell adhesion associated, oncogene regulated)
- cdh2 (cadherin 2, type 1, N-cadherin (neuronal))
- cdon (cell adhesion associated, oncogene regulated)
- col4a5 (collagen type IV alpha 5 chain)
- col4a6 (collagen, type IV, alpha 6)
- crabp2a (cellular retinoic acid binding protein 2, a)
- dla (deltaA)
- dld (deltaD)
- dlx3b (distal-less homeobox 3b)
- dmbx1a (diencephalon/mesencephalon homeobox 1a)
- epha4a (eph receptor A4a)
- fgfr2 (fibroblast growth factor receptor 2)
- gbx2 (gastrulation brain homeobox 2)
- gli2a (GLI family zinc finger 2a)
- gli2b (GLI family zinc finger 2b)
- gpc4 (glypican 4)
- gsx1 (GS homeobox 1)
- her12 (hairy-related 12)
- her8a (hairy-related 8a)
- hoxd4a (homeobox D4a)
- isl2a (ISL LIM homeobox 2a)
- lamb1a (laminin subunit beta 1a)
- mdka (midkine a)
- meis1b (Meis homeobox 1 b)
- neurog1 (neurogenin 1)
- notch3 (notch receptor 3)
- nr2e1 (nuclear receptor subfamily 2, group E, member 1)
- nr2f1a (nuclear receptor subfamily 2, group F, member 1a)
- nrarpa (NOTCH regulated ankyrin repeat protein a)
- olig4 (oligodendrocyte transcription factor 4)
- otx2b (orthodenticle homeobox 2b)
- pax6b (paired box 6b)
- pcdh18b (protocadherin 18b)
- pitx3 (paired-like homeodomain 3)
- pou3f2b (POU class 3 homeobox 2b)
- ptch2 (patched 2)
- sec31a (SEC31 homolog A, COPII coat complex component)
- six3b (SIX homeobox 3b)
- smo (smoothened, frizzled class receptor)
- sox2 (SRY-box transcription factor 2)
- tbx2b (T-box transcription factor 2b)
- tfap2a (transcription factor AP-2 alpha)
- wls (Wnt ligand secretion mediator)
- wnt5b (wingless-type MMTV integration site family, member 5b)
- yap1 (Yes1 associated transcriptional regulator)
- znf503 (zinc finger protein 503)
